Organism: Homo sapiens
Source: Gene Ontology annotations
Aspect: biological process
Evidence codes: IDA direct assay

Genes annotated directly (2):
- ACSM2A (acyl-CoA synthetase medium chain family member 2A): involved in, IDA PMID:19345228
- HSD17B4 (hydroxysteroid 17-beta dehydrogenase 4): involved in, IDA PMID:9089413

Further genes annotated to more specific terms (4):
- NUDT8 (nudix hydrolase 8)
- NUDT7 (nudix hydrolase 7)
- NUDT19 (nudix hydrolase 19)
- ACOT7 (acyl-CoA thioesterase 7)

GO term: medium-chain fatty-acyl-CoA metabolic process
The chemical reactions and pathways involving medium-chain fatty-acyl-CoAs, any derivative of coenzyme A in which the sulfhydryl group is in a thioester linkage with a long-chain fatty-acyl group. A medium-chain fatty acid has an aliphatic tail containing 6 to 12 carbons.
Identifier: GO:0036112
Synonyms: medium-chain fatty acyl CoA metabolic process; medium-chain fatty acyl-CoA metabolism
Parent terms: is a fatty-acyl-CoA metabolic process
Child terms with annotated genes: medium-chain fatty-acyl-CoA catabolic process (4)
